Organism: Mus musculus
Source: miEAA, NPInter mature

microRNAs (4):
mmu-miR-124-3p, mmu-miR-298-5p, mmu-miR-764-3p, mmu-miR-879-3p

microRNA set: Rarg
